Organism: Mus musculus
Source: miEAA, miRWalk GO mature

microRNAs (9):
- mmu-miR-136-5p
- mmu-miR-149-5p
- mmu-miR-15a-5p
- mmu-miR-190a-5p
- mmu-miR-223-3p
- mmu-miR-340-5p
- mmu-miR-362-5p
- mmu-miR-425-5p
- mmu-miR-9-5p

microRNA set: GO0005952 camp dependent protein kinase complex
